Oguchi disease-1
Rattus norvegicus, Alliance of Genome Resources disease annotations

A congenital stationary night blindness characterized by congenital static night blindness, a golden or gray-white discoloration of the fundus that disappears in the dark-adapted state and typically normal function of all other visual functions that has material basis in homozygous or compound heterozygous mutation in the SAG gene on chromosome 2q37.

Identifier: DOID:0110712
Synonyms: congenital stationary night blindness Oguchi type 1; CSNBO1
Parent terms: is a congenital stationary night blindness; is a autosomal recessive disease
Evidence codes: IEA electronic annotation

Associated genes (1):
- Sag (S-antigen visual arrestin): implicated via orthology, IEA based on SAG (Hsa)
